# LAZERTINIB

Organism: Homo sapiens
Source: DGIdb

Targets (4):
- SYK (spleen associated tyrosine kinase): inhibitor; GuideToPharmacology
- KDR (kinase insert domain receptor): inhibitor; GuideToPharmacology
- JAK3 (Janus kinase 3): inhibitor; GuideToPharmacology
- EGFR (epidermal growth factor receptor): inhibitor; ChEMBL, GuideToPharmacology
